# NCI-H716

Organism: Homo sapiens
Source: Harmonizome dataset Klijn et al., Nat. Biotechnol., 2015 Cell Line Gene Expression Profiles
Set type: cell line
Association: gene-cell line associations by differential expression of gene across cell lines
Measurement: gene expression by RNA-seq

High expression (1333):
FSD1L CCDC181 NANP CHN2 CACNA2D2 MMP11 TRIB1 ROGDI GLIS2 RAB26 NSMCE2 MSRB2 PRRT2 MTSS1 WASHC5 NDUFB9 PKD1 MIR1204 MLST8 DHRS4-AS1 DEPTOR RAP1GAP ELAPOR2 SEZ6L2 RNF103
FBXL16 UCKL1 NEB MFAP4 RANBP2 SLC9B1 ZNF598 RMND5A LTBP4 PKD1P1 MKLN1 SQLE TPCN1 CLGN SPIN2B FLYWCH2 HOXA-AS3 NNAT CACNA1H ACTR1B TATDN1 CELF6 CENPBD1P SLC9D1 NCR3LG1
IFIH1 CISD2 ZNF500 GSE1 ATG2B UBE2R2 TSPYL2 ZXDB LOC100128979 KLHL28 KRABD2 LINC00999 NR2F1 CARMIL3 FAM13A USPL1 SKIC3 PVT1 BAIAP2L2 EPC1 TTC8 PTGDR2 FAM13A-AS1 DYRK4 COXFA4L2
CABP7 TSPAN7 RASA4B ARHGEF9 RASA4 LOC440028 MIR2277 RPP25L SCARB2 ZMYM2 CHD9 SLC2A13 ARB2A CAMK2D FAM53B NFX1 SRD5A1 EPHA4 PREPL HOXA5 NAPB TOGARAM1 DMXL2 LRATD2 AGAP3
ANG RNASE4 AMER1 FCGBP BRSK2 RNF32-DT DIDO1 CBARP ITGA7 C1orf53 DNAJA3 DISP2 PRR5L KIRREL2 STX1A ELAPOR1 PER2 CDCA7L LAMA2 LARP4B CLCN5 GALNT4 KLB BCOR LINC01278
GRIP2 POC1B-GALNT4 PCMTD2 ZMAT5 APMAP KLHDC2 YTHDF1 QPRT ABCA3 SKOR1 CLCN4 SIGMAR1 TOLLIP TBC1D24 UBN1 NPIPA5 ARL5B LBX2-AS1 GZF1 ACAP3 SLC7A1 CDIP1 DR1 EPHA10 MAT2A
ACMSD ATF5 TMEM198 DDIT3 ZBED3 WDR45 PLEKHH2 KCNH2 CST3 FAM219A VGF UNC5B NBDY MLLT10 RDH5 DTX3 ATP9A ARFGEF3 RHBDL3 MDK AKR7L SLC9B2 DBNDD2 ZXDA THUMPD1
RPP25 MIR4751 DNM1 NEK9 ZKSCAN2 SYS1-DBNDD2 SHF MT-TC MAGED1 LINC01003 PAQR4 HES6 LINC00910 MT-TY IFT140 LOC100129484 GFPT1 C5 PIGT ZNF81 CABLES2 FAM168B VAPB CEP68 IL4I1
CDHR5 GNAI1 IGFBP2 FLYWCH1 NUMB ZNF33A GLT8D2 CHRM4 ITGA1 FBXO31 EYS UBALD1 CACNA1C HNF1A DNAJC12 MYO1D SPIN4 BLCAP DCTN3 RUSF1 ADAMTS7 TPSG1 SPIN2A AVL9 ZNF629
ZNF337 CASKIN1 AGA PCLO INSRR FAM174B ATP2B1 PRKAB2 PRPH GEMIN8P4 PDPK1 WASL FLRT1 LOC100507577 ADGRB2 SPRED2 BRICD5 SS18L1 FAM217B LOC100129046 BSG NAAA PDXDC2P KBTBD6 CRAMP1
MAZ NXPH4 GPR153 RNF32 PAGR1 KBTBD7 IL17D UCKL1-AS1 JPH4 TRAPPC13 SND1 SMAD9 MAOA CPE CPLX1 FBXL17 SPSB3 SPNS1 PGAP1 PFKM SPTBN4 RAB33B CREBBP GUSB LAMTOR3
MORF4L2-AS1 HPCA FAM47E PRKAB1 CRACR2B RCOR1 SIAH1 MYO7A GLYR1 ARHGAP21 ZCCHC14 MAP1LC3B DISP1 FRY MAPK7 REP15 LDB3 INTS6 ETAA1 LBX2 ARMCX3 C14orf93 BLTP1 LSM14B PRR14
LCLAT1 DLL3 UBAP2 GGT7 EEF1A2 PTMS CARHSP1 LIN54 SEL1L FNIP2 DHRS4L1 RUNDC3B WARS1 HIP1R CROCC HUS1 CEP126 DCAF12 AKR7A3 PARP6 FBXO11 NXT1 ZFPM1 MAPK8IP3 BBS7
ZFP1 TSC2 LOC100128288 SHC4 NBL1 LRRC28 TMED6 CHRNA3 FEM1B CDK13 TSHZ1 HCN2 MID1IP1 CRYL1 KIDINS220 KMT2C JADE1 MAGED2 WDR13 RBBP6 ERCC6L2-AS1 VPS35L ZNF862 ZNF441 ZC3H6
COG3 PRPS1 MGAT2 DCAF5 GPHN OSTC PPP3CA SNX7 PLCH1 FAM131B IL13RA1 EML5 ADPRHL1 STMN3 RNPS1 ST7-AS1 RPS6KL1 TERF2IP MICOS10-NBL1 ARRDC4 GNG4 ZEB1-AS1 CBX5 ZNF512B APC
ARHGEF10L ANKRD11 ASPHD1 MIA2 DYNLT3 ETV1 SLC5A2 MIA3 YME1L1 CCDC78 FOXN3 STIM2 MYOM1 SYP ATP1A3 NPIPA2 BAG1 MBOAT2 INHBE ZNF592 ZNF41 NEURL2 EML4 MEIS1 GK
AACS RALGAPA1 UNC13A LTK JAG2 SRSF6 PMM2 GPR19 CKB AKR7A2 SARS1 GMEB2 ZZZ3 BDP1 LOC100289098 NHERF2 SCAMP5 ZNF213 GALT TAF4 KIFAP3 PLXNA2 TTN IGDCC4 MATN1-AS1
RHBDD2 HEATR3 GCHFR NHSL1 BAHD1 FAM222A CLHC1 SPIRE2 LINC00235 CAMK2B TCEAL8 PTPN9 NAA60 MOAP1 IRF2BP1 CLK1 WRN HERPUD1 ZNF25 WAC PDE4C PLXNA3 RNF207 CFL2 ACBD7
LGALS8 RNF187 USP30 TAS1R3 SKI GID8 SPOCK2 IFT52 CDIPT CLEC16A MATN2 NPIPA3 GRIN1 E4F1 TXNDC16 SLC19A2 WBP1 FAM171A1 IQSEC1 PRKCA CBX4 SDR39U1 ANO10 CGREF1 BAZ2B
AKAP6 GAS2L3 ARID3C NRIP2 TMEM38B DTWD2 SHMT2 ARHGAP5 ZNF263 WNT4 SLC8A2 TLE2 RPP38 PDXDC1 KRABD4 WDR25 RAB3GAP1 APLP1 MLH3 ERN1 SOS2 SKIL SLC36A4 TMEM170A CELF3
TMED10 SESN2 CELSR3 EEF2K BIRC6 PIEZO1 TMEM8B PCK2 ONECUT2 GET4 DLX1 MICAL2 MAML3 RTBDN ATP2B1-AS1 RPLP0P2 TIMM9 CNIH1 ERVK13-1 RECK BSN AKT1 RBM39 PACS2 PRPF18
H2BC18 TDRD3 RAB11FIP3 TPP1 TRIM4 FAXDC2 NDRG2 CCNY DLX2 PPM1A BTBD1 NPC1L1 PRXL2A DEF8 HECW2 PCBP2 TPPP EXOSC6 ALDH1L2 CSTF1 TTC21B HSPA14 RALA DYRK2 MAGT1
XIAP EHBP1 CYP3A5 LRIG2 KIF5B RNF113A MBTPS2 NSUN6 HCFC2 SUPT7L MAMSTR FOXK1 NEBL SPON1 FNDC5 SETD7 DNASE1L2 CDHR2 NOS1AP ST7-OT4 ADO STXBP5 TMEM151A PPIP5K1 RUNDC3A
ARMCX3-AS1 SEPHS1 ZNF248 RNF103-CHMP3 THBS3 PRPF39 TNRC6A DHRS4 UNC13B VWA5B2 IFT172 ARHGAP4 CLTRN KHDRBS3 SPON2 ZFP36L1 R3HDM2 SAP18 ZNF764 SELENOF LOC100505771 GLCCI1 PRMT6 ATP6V0E2-AS1 PNPLA7
SCML1 N4BP2 FBXW4 MARF1 ARHGEF25 PPP3R1 MIB1 NHLH1 KBTBD2 MARK3 HSPA2 ADAMTS13 GMFB GARS1 CHST5 PABIR1 ZNF37A ACTR3B VPS9D1 SSR4 GNAO1 IRF2BPL UBN2 MTX3 GIT1
ASB13 UMAD1 PJA2 NR3C2 LOC100507520 PPP1R3F IFRD1 NSMCE1 PBLD RHOBTB1 CEP170B RHOT2 ELOB PITX1 OTUD5 PCBP1 ELK1 MRPL57 STK38L CCNI PPP1R3E CAPZB ACE GRK5 SLC7A2
SRSF5 RPS15A DCTD CLCN7 YAE1 CD99 NT5C3A TTL SNHG28 COPZ1 MEF2A LONRF3 INPP4A STX16-NPEPL1 MBLAC2 LARP1B PCBP4 RNR2 SUCLG1 SCN8A METTL14 CCR10 NME3 ADNP RPS21
TCF25 PHLPP2 LAMB1 MTMR11 PAN2 ANK2 DNAH11 OS9 VPS13C TTC32 SPATA25 GRIK5 UBE2I ENO3 LINC01560 GTF3A ARMCX6 N4BP1 BEX3 KLHL41 STAG2 H2AC13 CRYZ TMEM231 NEURL1
FAF1 ARSB ZNF747 XPO4 RADX CAMK2N2 TMEM106B PRH1-PRR4 ZNF638 C2CD5 PIGH PHKB RENBP JMY SFT2D3 AGO1 ITFG2 LSM8 SPATA17 ARHGAP5-AS1 STX16 ALDH6A1 TMEM18 MAX LILRB3
SNX13 MKLN1-AS NHS ZNF280D ANGEL1 ZNF12 SH3RF1 LOC643072 EML6 PIGA PELI2 PNMA2 ATRAID SCFD2 SCRN3 SPEN-AS1 DNAJC3 CAPRIN2 ATXN7L2 GPR62 CTDSP1 TMEM88 TMEM145 CSNK1G1 PPP4R3B
PPM1B GUCY2C RBAK LOC100132215 DICER1-AS1 ATXN2L POLR2M GABARAPL2 RNF185 ATAD2B PDIA6 PRDX4 PROSER2-AS1 ANO7 ENTPD5 BTBD7 ACSS1 KLHL15 PPP1R36 SLC38A2 NRXN2 WDR37 BACE1 RBM15 WDR35
EXOC3L1 PRDM12 EDEM3 SPEN TMEM253 SLC3A1 DENND1B NDUFB11 HSD11B1L PHF14 LOC399491 LAG3 GLTPD2 MFNG TPD52 TCF12 SCAPER GOLIM4 DNAJB9 WNK4 H2BC20P TRAPPC6B ABCA17P LIN7C LOC100289580
RPL13 NCOA1 ZNF174 RAB3GAP2 LINC00957 PPDPF APBA1 MTCL3 SYN1 PHYH H2BC21 THNSL1 FGD5 CRNDE RPS6KA3 HUWE1 EMID1 KMT5C LOC100508782 POT1 EPB41L4A-AS1 NPIPA1 MCTP1 DCTN5 SRRM2
MNT SKIDA1 MIS18A ZSWIM5 ZC3H7A SLC7A5P1 ZNF605 ACRBP HDAC6 ERCC5 NFATC4 ANXA2R ARHGAP32 MANEAL AKR1C3 ACBD5 RIOK2 CA11 ATG2A SYNGAP1 PTPDC1 PELO PSPH SRRM3 PTBP2
MINDY3 CATSPERG EIF4G3 FAM174A SUN1 UBXN4 CTH TLE5 ZBTB8A AKAP11 MDP1 TIA1 ATP8A1 KHK HDGFL3 PDE3B TCEA3 ZNF398 HSD17B10 GAD1 LANCL2 NUCB2 HSD17B12 RASA4CP NUDT16L1
ZFAND2B CLIP2 SEMA4F MYO9A SELENBP1 TSR2 SRPK3 FPGT SLMO2-ATP5E PRORSD1P ATP6V1G2 HR SLC39A9 USP38 CDKN2AIP VPS36 SSPOP AXIN1 MAPK8IP2 CLDN15 GRIPAP1 MAN2C1 INO80B-WBP1 MIR4722 TRAK2
ARGLU1 ACAD10 ZDHHC4 SEPTIN11 LCOR ZMYND11 MT-CO2 BIVM-ERCC5 MAPK8IP1 ZC3H14 OSBPL6 TLCD3B USP42 IFI27L2 H3C10 PRH1 DNAJC5 LOC100129361 POLE4 CORO7-PAM16 KLHL24 IL20RB FOXO6 ZSWIM3 XPOT
STMP1 GDAP1 GAA CHMP3 KMT2E SELENOI LOC100630918 BEGAIN THRA NUP42 MYLK4 ZNF219 ZNF775 FBXO42 YY1 ZNF438 NRP1 RAE1 BRAF PDCD4-AS1 MAP3K2 GATAD1 SPARCL1 PAPOLG ZNF688
SLC25A27 POLR2J2 POLR2J3 LOC400099 AKAP9 MAP2K6 ZNF282 ABCA5 C1D ENTPD6 POLR1D THAP5 KLHDC10 CHRNB2 MIR4793 ERFE MORF4L2 SH3BGRL3 BCAS3 SYNE1 DBP AIRIM ZIC2 ZNF10 FBXL8
CAPN5 RAPGEF5 NRCAM FPGT-TNNI3K MARCKS CLIC2 ATF2 TMEFF1 RGS2 CDKN1B TMEM59 N4BP2L2 RPS29 HS1BP3 TBC1D25 LOC153684 FAM43A FAM47E-STBD1 KDM7A CDC42BPA EPC2 CCNT2 SNHG8 KHNYN CDK10
PLOD3 MOSPD2 SARM1 UBAP1 RDH12 MT-ND5 CAMK1D DCUN1D4 DNAH7 CA5B FOXP1 ASS1 H2AC6 FBXL15 SEC24D PCSK6 PHC2 MATN1 TIGD1 MCFD2 GLG1 TEX22 EEF1AKMT1 PPM1L POGLUT2
YIPF4 BLOC1S6 OTUD1 CTPS2 LINC01816 PRR4 TBCC OPTN ADM2 PRPF6 NPEPL1 DCUN1D2 NIPSNAP2 BLOC1S1-RDH5 MGRN1 LOC100288162 ARFGAP1 NFU1 MTERF4 B3GNT1 ZNF746 ZBTB42 SEC61G ARF1 LOC283887
EIF2AK3 STOML1 ZBED5 DHRS4L2 RSRC1 DGCR6 NDUFA6-DT ATP5F1E KMT5A OTX1 FOSB GNAS AQP3 ALG13 KCNH4 EXOC4 CEBPB KAT8 PPP1R15B PSD KCTD5 IFT38 TOM1L2 OXCT1 ASNS
GIPR DNAJC22 PRCP ZKSCAN1 MTA1 AP3S1 LOC652276 KIF1B H2BC5 SIDT2 AMBRA1 PIGZ MAP7 MTFR1L MTRNR2L2 LMBR1 ATP5F1C H2BC8 FAAP20 KLHL42 ASMTL MXD4 ABAT PHF8 ZNF275
TRIM23 HAPSTR1 APBB1 CORO7 H4C8 USP47 MAPK12 ZNF77 USP31 INKA2 INO80D ACHE PPP2R3C LOC100287808 FBRS POLR1F RAB40B TMEM17 IDS SRCIN1 ZBTB35 FAN1 SCP2 TOMM34 SYT11
NRF1 PURB CBFA2T2 SPG11 ZNF644 C12orf57 PUSL1 SSBP3 SLC25A42 SUN2 RGS16 SBDS BRF1 SPRY1 BORCS6 PECR PDK3 RBM17 IL11RA LOC100289511 CUL2 CMYA5 ABCA7 INTS6L FAM234A
PDIK1L SCAMP1-AS1 LRPPRC SPATA2L RAB1A SCN1B BACE1-AS HCN3 TRIB3 BCL7B PPP4R3A UBE2D3 ANXA4 LOC344967 ASH1L MTPAP TET3 PARD3 SLC33A1 LSMEM1 CCNB1IP1 LOC646999 DIAPH2 HIPK1 LOC100506321
GPT2 SMIM30 ANKRD13B ZNF3 MTRNR2L8 CMTM7 ANKRD16 ZEB1 ZMYM5 LINC01023 HHIPL2 ITFG1 HSF4 NCKAP5L GPATCH2L MT-ND6 IRF2BP2 BRMS1L HLCS CDH24 LRRC37A3 MTHFD2 KLHL13 LOC100133331 SBSPON
NAXD REEP2 CHTF18 UBE2J1 ANKRD24 EFNB3 SEPHS2 ZNF768 JMJD1C STBD1 UBAP1L HOXC6 DLL4 STXBP5-AS1 ZNF92 C2orf72 SLC25A12 SMCO4 MXD1 DNAAF4-CCPG1 VMA22 FOXJ3 CLCN3 ZNF785 ABCD4
PCGF1 LOC285074 SIPA1L2 ANKRD34A MAST2 KLF13 H1-10 PUM1 AOX1 SPATA31H1 SLC35H1 SUPT3H CPT1C ZFHX2 CCPG1 CAMKK2 INF2 ZNF467 AMOT FBXO41 DENND11 BRCA2 LINC00921 SIRT4 HECTD1
UPK3BL1 NGDN CELF1 ZFAND3 THTPA LGALS8-AS1 PPP1R13B H2AZ2 SMIM8 DDC LOC150776 IL15 PLD3 DHTKD1 CRTC3 POLR3E HMGCL FTO RFX7 PHKA2 VKORC1 H2BC7 PLCL2 BCLAF3 SGTB
RARB ATF4 ARRB2 AGO4 ZNF786 GIGYF1 DNALI1 ETNK1 CHAMP1 SAMD13 SOCS4 RCOR2 MTIF3 RBM23 MPZ TYW3 LOC100506235 TMEM121B LGMN TP53INP2 EIF4A2 TCAIM ATP6V0E2 G3BP2 LOC554206
TKTL1 OSCAR NTHL1 FARSB MAN1A2 AARS1 ICA1 TLE3 HEXA LINC00938 SMG7-AS1 PER1 RAB37 GRIN2D TCEA2 ERI2 PRSS27 ABCB10 KDM6B PIP4K2A ETFDH KATNB1 GNB2 MAP7D2 CAPZA2
DVL3 RTL8B EME2 ATP6V1C2 PRELID3B LOC648987 HADHA WASHC4

Low expression (284):
SDHAF2, LINC01963, TMEM138, ZDHHC5, TMEM223, TTC9C, MED19, PSMB7, C11ORF48, EXOSC3, FTSJ3, TOMM5, NSFL1C, TMX2, PSMC5, DDB1, GALR2, STK38, TFDP2, HNRNPUL2, PSMD12, CLP1, HIGD1B, TMEM179B, UBXN1,
HNRNPUL2-BSCL2, PATL1, MRPL16, CLEC2D, LOC100129034, DBR1, FLJ45513, ANKRD28, TIMM10, MEA1, ATP1B3, CPSF7, PSMB3, CSNK2A1, PANK2, IDH3B, SAR1A, C6orf52, GRHPR, PNLDC1, HDAC8, SELENOH, TASP1, BRMS1, POLR2G,
FASTKD5, NOL7, CANT1, ITPA, DPP3, LOC100507554, PMPCA, UBE2Z, ZNF341, INCENP, WDR38, BCL2L12, RPP30, RALBP1, PRPF4, FANK1, SLC45A3, CCDC191, TMEM109, DDA1, POP4, MRPS7, RAB8A, ICOSLG, EFTUD2,
TOR3A, CRLS1, CYB561A3, TRMT6, AGPAT3, BORCS8, IRF3, DDX52, SYTL4, SOWAHD, LPAR2, UBOX5, VMA12, ACAT2, KPNA2, RBM43, LITAF, OSBP, BAK1, EML3, CDCA3, CDK9, UFD1, SAP30BP, PFDN6,
PGS1, CRLF3, NDUFAF5, GNRH2, DNAH17, DCUN1D5, KDM2A, ELOC, VLDLR, ZNRD2, DNAAF10, NLRP9, VPS37C, KIF20A, RRP36, CBX1, TBC1D1, SLC26A4, GAPVD1, DIAPH1, TAF8, SPECC1, TMEM230, WDR46, FZD2,
PTDSS1, TXK, TAF6L, LASP1NB, MCM8, ZCCHC7, NPLOC4, CCDC137, LOC374443, EIF1AD, DCAF13, PPP5D1P, ALDH16A1, TOMM22, ZDHHC3, SOCS3, CCDC86, ADSS2, FKBP1A, CASP6, GTF2E1, PSMD13, STIP1, WDR1, MRPS22,
CYBC1, RBBP9, MGME1, SSRP1, MED31, SNORD17, LOC100268168, DZANK1, ESF1, EEF1D, SCARNA22, EFNA4, POPDC2, CFAP43, SAXO2, CSKMT, CLPTM1, MRS2, BOC, TPM3, PRPF19, DND1, NBPF10, FAM169A, CFAP298,
FAM110A, WDR55, HSPA4, HARS1, ZDHHC23, ZNF707, ZNF726, AP5S1, TEFM, STX5, GBP3, YWHAEP1, RASGRF2, NDUFB4, WDR74, NLRX1, MXD3, CIMAP2, KLC3, DBI, PSMF1, PLCD4, HAUS8, DNAJC13, C11orf16,
GART, CCDC146, METTL2A, CIMIP2A, MRPS26, JMJD6, GLO1, KPNA1, LAS1L, ZBTB38, CSNK2A3, SLC35F2, GPLD1, ITPRIP, DNAJC7, FEN1, TBX19, SRRD, XYLT2, LOC100129518, SPICE1, ELOF1, MPP1, ZFP91, GRPEL1,
NOSIP, MRPL27, SNAPC3, RUSC1-AS1, CHORDC1, PAPPA, DBF4B, SLX4IP, PAF1, MTA2, CLINT1, DHX32, TIMMDC1, FAM81A, SPAG5-AS1, SGPP2, LOC100130357, INTS5, HAUS6, TUBD1, CHAF1B, LINC02878, SPAG1, PHB1, MYO18A,
TBC1D10A, BNIP2, FOXO1, ZFAT, UBA3, SIRT7, MRPL14, TBC1D22A, PSMC4, CYTH2, NAA35, PIK3R4, FAM32A, PSMD2, ADISSP, FKBP1A-SDCBP2, MRPL3, RNF121, ROM1, PBX4, PRRG4, NME1-NME2, RARS1, CCDC24, DHX16,
KIF1C, HIF1AN, PWP2, PI4KAP1, CD101, NACC1, OAZ3, SFT2D1, TNFRSF10A
